PFOCR Pathway Figure Associations 2024
Organism: Homo sapiens
Source: Harmonizome
Sets of genes/proteins extracted from pathway figures in research publications using optical character recognition, updated for 2024

PMC10341911__F3: HP
  Syntenic analysis of genes in the Moso bamboo and rice cytokinin pathway families (Pathway Figure Optical Character Recognition, )
PMC2715958__F2: AKT1, AKT2, GSK3B, RAC1, SRC
  One possible pathway which regulates cell migration in response to strain on fibronectin (Pathway Figure Optical Character Recognition, )
PMC10744863__F1: FAS, FOXP3, IFNG, STAT3
  Pathophysiology of acquired aplastic anemia (AA) (Pathway Figure Optical Character Recognition, )
PMC2635127__F3: CDC42, RHOA, SMAD3, SMAD4
  Small GTPase non-Smad pathway (Pathway Figure Optical Character Recognition, )
PMC3039931__F2: CARD9, MALT1, MYD88, SYK, TEC
  Tyrosine kinase pathways leading to CARD9 and TLR signaling responses (Pathway Figure Optical Character Recognition, )
PMC10759449__F8: BAX, PDIA4, TAX1BP1
  Protein disulfide isomerase family member 4 promotes triple-negative breast cancer tumorigenesis and radiotherapy resistance through JNK pathway (Pathway Figure Optical Character Recognition, )
PMC10476361__F6: EGR1, HDAC5, MEF2A
  HDAC5 regulates MEF2A expression by influencing the ERK/EGR1 signaling pathwayVentricular remodeling induces cytoplasm translocation of HDAC5 (Pathway Figure Optical Character Recognition, )
PMC3199787__F4: A2M, JAK2, JUN, LBP, TRAF2, UNK
  Graphical representation of the IL-6 signaling pathway reveals significant gene expression changes following sarin-induced seizure (Pathway Figure Optical Character Recognition, )
PMC108887__F9: CD4, CD5, FYN, LCK
  The CD5-induced signaling pathway, which is mediated by PI 3-kinase and Vav, resulting in the activation of Rac1 (Pathway Figure Optical Character Recognition, )
PMC3159954__F2: IFIT3, IRF9, JAK1, PSMB8, STAT2, TYK2
  Antiretroviral Therapy Down-regulates Innate Antiviral Response Genes in Patients with AIDS in Sub-Saharan Africa (Pathway Figure Optical Character Recognition, )
PMC10308384__F9: ANK3, FOXJ1, TLR4
  Therapeutic strategies to recover ependymal barrier after inflammatory damage: relevance for recovering neurogenesis during development (Pathway Figure Optical Character Recognition, )
PMC1564158__F2: ABI1, GC, PC, PEPC, RAC1, RCN1
  Predicting Essential Components of Signal Transduction Networks: A Dynamic Model of Guard Cell Abscisic Acid Signaling (Pathway Figure Optical Character Recognition, )
PMC10838060__F8: CGAS, FANCD2, MRE11, TBK1, TREX1
  cGAS-STING and cell senescence in diabetes (Pathway Figure Optical Character Recognition, )
PMC2865336__F7: ATR, BRCA1, CCNB1, RAD9A, TOPBP1, WRN
  Role of Rad9A in the G2 decatenation checkpoint (Pathway Figure Optical Character Recognition, )
PMC11242595__F2: SRC, STAT3, TRAF6, TUG1
  TGFB Modulated Pathways in Colorectal Cancer: New Potential Therapeutic Opportunities (Pathway Figure Optical Character Recognition, )
PMC2704572__F2: C2, C4A, C4B, FH, MASP1, MASP2
  Some complement proteins can accelerate tumor growth (Pathway Figure Optical Character Recognition, )
PMC3100722__F1: ACE, CA1, CA3, NTS
  The neuroendocrine (a), limbic (b), and brainstem (c) inter-related, stress-activated corticotropin releasing hormone (CRH) loops (Pathway Figure Optical Character Recognition, )
PMC1397816__F5: LRP5, LRP6, NLK
  Inhibition of Wnt signalling by a Fz-dependent pathway (Pathway Figure Optical Character Recognition, )
PMC10987301__F3: GRB2, PDK1, RALGDS, RASSF1
  visually outlines the RAS/microRNAs (miRNAs) pathway in cancer metastasis, emphasizing the pivotal role of the Ras signaling pathway, particularly in tumor initiation and metastasis (Pathway Figure Optical Character Recognition, )
PMC1797585__F9: BAD, EGFR
  Working model for NS action (Pathway Figure Optical Character Recognition, )
PMC2533280__F1: CER1, CHRD, FOXA2, HOXB1, MESP1
  Wnt, Activin, and BMP Signaling Regulate Distinct Stages in the Developmental Pathway from Embryonic Stem Cells to Blood (Pathway Figure Optical Character Recognition, )
PMC10707854__F3: APC, COL1A1, CTNNB1, GSK3B
  Mechanism and Progress of Natural Products in the Treatment of NAFLD-Related Fibrosis (Pathway Figure Optical Character Recognition, )
PMC2504760__F1: AR, CD36, ICAM1, TNF, VCAM1
  Mechanisms by which diabetes increases cardiovascular disease (Pathway Figure Optical Character Recognition, )
PMC3249369__F4: CDC42, RHO, TXN
  Three MAPK pathways in yeast share common components and also contain pathway-specific factors (Pathway Figure Optical Character Recognition, )
PMC11101339__F5: APC, CD4, CXCL9, EZH2, FAS, IFNG
  Main mechanisms of therapy targeting TME in SMARCA4-UT (Pathway Figure Optical Character Recognition, )
PMC10383295__F2: CAT, PFKFB3, SSB
  High levels of ROS promote cancer cell growth, proliferation, invasion, and metastasis (Pathway Figure Optical Character Recognition, )
PMC11004450__F6: GNPNAT1, NAGK, OGA, OGT, PGM3, UAP1
  Single cell and bulk RNA expression analyses identify enhanced hexosamine biosynthetic pathway and O-GlcNAcylation in acute myeloid leukemia blasts and stem cells (Pathway Figure Optical Character Recognition, )
PMC2581573__F1: IRAK4, MYD88, TAB2, TRAF6
  The IL-1 signaling pathway (Pathway Figure Optical Character Recognition, )
PMC10853571__F6: BDNF, CAMK4, MTOR
  Molecular mechanisms of tricyclic antidepressants (TCAs), selective serotonin reuptake inhibitors (SSRIs), serotonin/norepinephrine reuptake inhibitors (SNRIs) and ketamine (Pathway Figure Optical Character Recognition, )
PMC2671566__F7: DOK7, LAT, LRP4, MUSK
  Wnt signals organize synaptic prepattern and axon guidance through the zebrafish unplugged/MuSK receptor (Pathway Figure Optical Character Recognition, )
